# DLG3

Organism: Homo sapiens
Source: Harmonizome dataset Pathway Commons Protein-Protein Interactions
Set type: interacting protein
Association: protein-protein associations from low-throughput or high-throughput protein-protein interaction data
Measurement: association by data aggregation

discs, large homolog 3 (Drosophila). This gene encodes a member of the membrane-associated guanylate kinase protein family. The encoded protein may play a role in clustering of NMDA receptors at excitatory synapses. It may also negatively regulate cell proliferation through interaction with the C-terminal region of the adenomatosis polyposis coli tumor suppressor protein. Mutations in this gene have been associated with X-linked mental retardation. Alternatively spliced transcript variants have been described. [provided by RefSeq, Oct 2009] (NCBI Entrez Gene Database, 1741)

Genes (58):
- ABCA1 (ATP binding cassette subfamily A member 1)
- ADGRL1 (adhesion G protein-coupled receptor L1)
- ANXA1 (annexin A1)
- APC (APC regulator of Wnt signaling pathway)
- ATP2B2 (ATPase plasma membrane Ca2+ transporting 2)
- ATP2B4 (ATPase plasma membrane Ca2+ transporting 4)
- BAG3 (BAG cochaperone 3)
- CACNG2 (calcium voltage-gated channel auxiliary subunit gamma 2)
- CALM1 (calmodulin 1)
- CAMK2A (calcium/calmodulin dependent protein kinase II alpha)
- CNKSR2 (connector enhancer of kinase suppressor of Ras 2)
- CRIPT (CXXC repeat containing interactor of PDZ3 domain)
- CUL2 (cullin 2)
- DLG1 (discs large MAGUK scaffold protein 1)
- DLG4 (discs large MAGUK scaffold protein 4)
- DLGAP1 (DLG associated protein 1)
- DLGAP3 (DLG associated protein 3)
- DLGAP4 (DLG associated protein 4)
- ELAVL1 (ELAV like RNA binding protein 1)
- ERBB4 (erb-b2 receptor tyrosine kinase 4)
- EXOC3 (exocyst complex component 3)
- EXOC4 (exocyst complex component 4)
- EXOC7 (exocyst complex component 7)
- GDA (guanine deaminase)
- GLS2 (glutaminase 2)
- GRIK2 (glutamate ionotropic receptor kainate type subunit 2)
- GRIK5 (glutamate ionotropic receptor kainate type subunit 5)
- GRIN1 (glutamate ionotropic receptor NMDA type subunit 1)
- GRIN2A (glutamate ionotropic receptor NMDA type subunit 2A)
- GRIN2B (glutamate ionotropic receptor NMDA type subunit 2B)
- GRIN2C (glutamate ionotropic receptor NMDA type subunit 2C)
- GUCY1A2 (guanylate cyclase 1 soluble subunit alpha 2)
- H2BC7 (H2B clustered histone 7)
- KCNA4 (potassium voltage-gated channel subfamily A member 4)
- KCNJ12 (potassium inwardly rectifying channel subfamily J member 12)
- KCNJ2 (potassium inwardly rectifying channel subfamily J member 2)
- KHDRBS1 (KH RNA binding domain containing, signal transduction associated 1)
- KIF1B (kinesin family member 1B)
- KLHDC3 (kelch domain containing 3)
- KRT31 (keratin 31)
- KRT34 (keratin 34)
- KRT35 (keratin 35)
- KRT82 (keratin 82)
- KRT85 (keratin 85)
- LIN7A (lin-7 cell polarity scaffold A)
- LRP2 (LDL receptor related protein 2)
- MAPK12 (mitogen-activated protein kinase 12)
- NLGN1 (neuroligin 1)
- NLGN2 (neuroligin 2)
- NLGN3 (neuroligin 3)
- PPP1CA (protein phosphatase 1 catalytic subunit alpha)
- PTK2B (protein tyrosine kinase 2 beta)
- S100A3 (S100 calcium binding protein A3)
- SCN4A (sodium voltage-gated channel alpha subunit 4)
- SCN5A (sodium voltage-gated channel alpha subunit 5)
- SEMA4C (semaphorin 4C)
- SYNGAP1 (synaptic Ras GTPase activating protein 1)
- UBC (ubiquitin C)

Link: http://www.ncbi.nlm.nih.gov/gene/1741
